startle response
Xenopus tropicalis, Gene Ontology annotations

An action or movement due to the application of a sudden unexpected stimulus.

Identifier: GO:0001964
Parent terms: is a response to external stimulus; is a neuromuscular process
Aspect: biological process
Evidence codes: IEA electronic annotation

Genes annotated directly (1):
- trrap (transformation/transcription domain-associated protein): acts upstream of or within, IEA
